# Central Nervous System Diseases

Organism: Homo sapiens
Source: Harmonizome dataset HuGE Navigator Gene-Phenotype Associations
Set type: phenotype
Association: gene-phenotype associations by automated GWAS curation
Measurement: genetic association by text-mining

Genes (28):
- CYP1A1 (cytochrome P450 family 1 subfamily A member 1)
- CYP2B6 (cytochrome P450 family 2 subfamily B member 6)
- NQO1 (NAD(P)H quinone dehydrogenase 1)
- OPRM1 (opioid receptor mu 1)
- CYP3A5 (cytochrome P450 family 3 subfamily A member 5)
- CYP3A4 (cytochrome P450 family 3 subfamily A member 4)
- CCL5 (C-C motif chemokine ligand 5)
- HLA-C (major histocompatibility complex, class I, C)
- GSTM1 (glutathione S-transferase mu 1)
- CYP2D7 (cytochrome P450 family 2 subfamily D member 7 (gene/pseudogene))
- APOE (apolipoprotein E)
- GSTT1 (glutathione S-transferase theta 1)
- ATXN8 (ataxin 8)
- HLA-A (major histocompatibility complex, class I, A)
- ABCB1 (ATP binding cassette subfamily B member 1)
- CXCL12 (C-X-C motif chemokine ligand 12)
- HLA-DQB1 (major histocompatibility complex, class II, DQ beta 1)
- CCR5 (C-C motif chemokine receptor 5)
- BCRP1 (BCR pseudogene 1)
- HLA-B (major histocompatibility complex, class I, B)
- MBL2 (mannose binding lectin 2)
- HTR2A (5-hydroxytryptamine receptor 2A)
- MKS1 (MKS transition zone complex subunit 1)
- TMEM67 (transmembrane protein 67)
- CYP2D6 (cytochrome P450 family 2 subfamily D member 6 (gene/pseudogene))
- CHD7 (chromodomain helicase DNA binding protein 7)
- APOBEC3G (apolipoprotein B mRNA editing enzyme catalytic subunit 3G)
- ABCC1 (ATP binding cassette subfamily C member 1 (ABCC1 blood group))
